# tetrahydrofolylpolyglutamate biosynthetic process

Organism: Pseudomonas aeruginosa PAO1
Source: Gene Ontology annotations
Aspect: biological process
Evidence codes: IEA electronic annotation

The chemical reactions and pathways resulting in the formation of tetrahydrofolylpolyglutamate, a folate derivative comprising tetrahydrofolate attached to a chain of glutamate residues.

Genes annotated directly (1):
- folC (folylpolyglutamate synthetase): involved in, IEA

Identifier: GO:0046901
Synonyms: tetrahydrofolate polyglutamylation; tetrahydrofolyl-[Glu](n) biosynthesis; tetrahydrofolyl-[Glu](n) biosynthetic process; tetrahydrofolylpolyglutamate anabolism; tetrahydrofolylpolyglutamate biosynthesis; tetrahydrofolylpolyglutamate formation
Parent terms: is a folic acid-containing compound biosynthetic process; is a tetrahydrofolylpolyglutamate metabolic process
